Organism: Homo sapiens
Source: miEAA, NPInter mature

microRNAs (19):
hsa-miR-1827, hsa-miR-370-3p, hsa-miR-130a-3p, hsa-miR-18a-3p, hsa-miR-185-3p, hsa-miR-30e-3p, hsa-miR-23a-3p, hsa-miR-4306, hsa-miR-23b-3p, hsa-miR-19b-1-5p, hsa-miR-4644, hsa-miR-376c-3p, hsa-miR-23c, hsa-miR-877-3p, hsa-miR-744-3p, hsa-miR-665, hsa-miR-182-3p, hsa-miR-570-3p, hsa-miR-212-5p

microRNA set: ATP5O
